# ovarian disease

Organism: Mus musculus
Source: Alliance of Genome Resources disease annotations
Further genes annotated only to more specific terms: 345
Evidence codes: IEA electronic annotation; TAS traceable author statement

A female reproductive system disease that is located in the ovary.

Associated genes (84):
- Trp73 (transformation related protein 73): implicated via orthology, IEA based on TP73 (Hsa) | marker via orthology, IEA based on TP73 (Hsa)
- Ercc2 (excision repair cross-complementing rodent repair deficiency, complementation group 2): implicated via orthology, IEA based on ERCC2 (Hsa)
- Lnpep (leucyl/cystinyl aminopeptidase): marker via orthology, IEA based on LNPEP (Hsa)
- Fgfr2 (fibroblast growth factor receptor 2): marker via orthology, IEA based on FGFR2 (Hsa)
- F3 (coagulation factor III, tissue factor): marker via orthology, IEA based on F3 (Rno)
- Brip1 (BRCA1 interacting protein C-terminal helicase 1): implicated via orthology, IEA based on BRIP1 (Hsa)
- H2-Eb2 (histocompatibility 2, class II antigen E beta2): implicated via orthology, IEA based on HLA-DRB1 (Hsa)
- Lhcgr (luteinizing hormone/choriogonadotropin receptor): marker via orthology, IEA based on LHCGR (Hsa)
- Gsk3b (glycogen synthase kinase 3 beta): marker via orthology, IEA based on GSK3B (Hsa)
- Ccne1 (cyclin E1): marker via orthology, IEA based on CCNE1 (Hsa)
- Tnf (tumor necrosis factor): marker via orthology, IEA based on Tnf (Rno)
- Cdkn2b (cyclin dependent kinase inhibitor 2B): implicated via orthology, IEA based on CDKN2A (Hsa), CDKN2B (Hsa) | marker via orthology, IEA based on CDKN2A (Hsa)
- Smad7 (SMAD family member 7): implicated via orthology, IEA based on SMAD7 (Hsa)
- Bcl2l1 (BCL2-like 1): implicated via orthology, IEA based on BCL2L1 (Hsa)
- Pak1 (p21 (RAC1) activated kinase 1): implicated via orthology, IEA based on PAK1 (Hsa)
- Tert (telomerase reverse transcriptase): marker via orthology, IEA based on TERT (Hsa)
- Mgp (matrix Gla protein): marker via orthology, IEA based on MGP (Hsa)
- Rela (Rela proto-oncogene, NFKB subunit): marker via orthology, IEA based on RELA (Hsa)
- Hdac2 (histone deacetylase 2): marker via orthology, IEA based on HDAC2 (Hsa)
- Braf (B-Raf proto-oncogene, serine/threonine kinase): implicated via orthology, IEA based on BRAF (Hsa)
- Stat3 (signal transducer and activator of transcription 3): marker via orthology, IEA based on STAT3 (Hsa)
- Erbb4 (erb-b2 receptor tyrosine kinase 4): marker via orthology, IEA based on ERBB4 (Hsa)
- Mcph1 (microcephaly, primary autosomal recessive 1): marker via orthology, IEA based on MCPH1 (Hsa)
- Pdgfra (platelet derived growth factor receptor, alpha polypeptide): marker via orthology, IEA based on PDGFRA (Hsa)
- Erbb3 (erb-b2 receptor tyrosine kinase 3): marker via orthology, IEA based on ERBB3 (Hsa)
- Cdkn1a (cyclin dependent kinase inhibitor 1A): marker via orthology, IEA based on CDKN1A (Hsa)
- Spp1 (secreted phosphoprotein 1): implicated via orthology, IEA based on SPP1 (Hsa)
- Pdgfrb (platelet derived growth factor receptor, beta polypeptide): marker via orthology, IEA based on PDGFRB (Hsa)
- Phb1 (prohibitin 1): implicated via orthology, IEA based on PHB1 (Hsa)
- Brca2 (breast cancer 2, early onset): implicated via orthology, IEA based on Brca2 (Rno)
- Fhit (fragile histidine triad gene): implicated via orthology, IEA based on FHIT (Hsa)
- Amhr2 (anti-Mullerian hormone type 2 receptor): marker via orthology, IEA based on AMHR2 (Hsa)
- Hdac1 (histone deacetylase 1): marker via orthology, IEA based on HDAC1 (Hsa)
- Cdh1 (cadherin 1): implicated via orthology, IEA based on CDH1 (Hsa) | marker via orthology, IEA based on CDH1 (Hsa)
- Aqp5 (aquaporin 5): marker via orthology, IEA based on Aqp5 (Rno)
- Sult1a1 (sulfotransferase family 1A, phenol-preferring, member 1): implicated via orthology, IEA based on SULT1A1 (Hsa)
- Ctnnb1 (catenin beta 1): marker via orthology, IEA based on CTNNB1 (Hsa)
- St14 (suppression of tumorigenicity 14 (colon carcinoma)): marker via orthology, IEA based on ST14 (Hsa)
- Cdkn1b (cyclin dependent kinase inhibitor 1B): marker via orthology, IEA based on CDKN1B (Hsa)
- Ccnd2 (cyclin D2): implicated via orthology, IEA based on CCND2 (Hsa)
- Inha (inhibin alpha): marker via orthology, IEA based on INHA (Hsa)
- Flt1 (FMS-like tyrosine kinase 1): implicated via orthology, IEA based on FLT1 (Hsa)
- Vegfa (vascular endothelial growth factor A): implicated via orthology, IEA based on VEGFA (Hsa)
- Cdkn2a (cyclin dependent kinase inhibitor 2A): marker via orthology, IEA based on CDKN2A (Hsa) | implicated via orthology, IEA based on CDKN2A (Hsa)
- Igfbp3 (insulin-like growth factor binding protein 3): marker via orthology, IEA based on IGFBP3 (Hsa) | implicated via orthology, IEA based on IGFBP3 (Hsa)
- Ctnna1 (catenin alpha 1): marker via orthology, IEA based on CTNNA1 (Hsa)
- Cadm1 (cell adhesion molecule 1): implicated via orthology, IEA based on CADM1 (Hsa)
- Skp2 (S-phase kinase-associated protein 2): marker via orthology, IEA based on SKP2 (Hsa)
- Erbb2 (erb-b2 receptor tyrosine kinase 2): marker via orthology, IEA based on ERBB2 (Hsa)
- Atp7b (ATPase, copper transporting, beta polypeptide): marker via orthology, IEA based on ATP7B (Hsa)
- H2-Eb1 (histocompatibility 2, class II antigen E beta): implicated via orthology, IEA based on HLA-DRB1 (Hsa)
- Dnmt1 (DNA methyltransferase 1): implicated via orthology, IEA based on DNMT1 (Hsa)
- Fgf8 (fibroblast growth factor 8): marker via orthology, IEA based on FGF8 (Hsa)
- Hras (Hras proto-oncogene, GTPase): marker via orthology, IEA based on HRAS (Hsa)
- Srsf1 (serine and arginine-rich splicing factor 1): marker via orthology, IEA based on SRSF1 (Hsa)
- Kras (Kras proto-oncogene, GTPase): implicated via orthology, IEA based on KRAS (Hsa)
- Fancf (Fanconi anemia, complementation group F): implicated via orthology, IEA based on FANCF (Hsa)
- Timp3 (tissue inhibitor of metalloproteinase 3): marker via orthology, IEA based on TIMP3 (Hsa)
- Map2k1 (mitogen-activated protein kinase kinase 1): implicated via orthology, IEA based on MAP2K1 (Hsa) | marker via orthology, IEA based on Map2k1 (Rno)
- Pde4d (phosphodiesterase 4D, cAMP specific): marker via orthology, IEA based on Pde4d (Rno)
- Mmp2 (matrix metallopeptidase 2): implicated via orthology, IEA based on MMP2 (Hsa)
- Cd46 (CD46 antigen, complement regulatory protein): marker via orthology, IEA based on CD46 (Hsa) | implicated via orthology, IEA based on CD46 (Hsa)
- Patl2 (protein associated with topoisomerase II homolog 2 (yeast)): implicated, TAS (Patl2<tm1b(EUCOMM)Hmgu>) PMID:29661911
- Rb1 (RB transcriptional corepressor 1): implicated via orthology, IEA based on RB1 (Hsa) | marker via orthology, IEA based on RB1 (Hsa)
- Trp63 (transformation related protein 63): implicated via orthology, IEA based on TP63 (Hsa)
- Kdr (kinase insert domain protein receptor): marker via orthology, IEA based on KDR (Hsa)
- Kit (Kit proto-oncogene receptor tyrosine kinase): marker via orthology, IEA based on KIT (Hsa)
- Egfr (epidermal growth factor receptor): marker via orthology, IEA based on EGFR (Hsa)
- Birc5 (baculoviral IAP repeat-containing 5): marker via orthology, IEA based on BIRC5 (Hsa)
- Smad6 (SMAD family member 6): implicated via orthology, IEA based on SMAD6 (Hsa)
- Msh2 (mutS homolog 2): marker via orthology, IEA based on MSH2 (Hsa)
- Chek2 (checkpoint kinase 2): implicated via orthology, IEA based on CHEK2 (Hsa)
- Cdk2 (cyclin dependent kinase 2): implicated via orthology, IEA based on CDK2 (Hsa) | marker via orthology, IEA based on CDK2 (Hsa)
- Il6 (interleukin 6): marker via orthology, IEA based on Il6 (Rno)
- Cdk4 (cyclin dependent kinase 4): marker via orthology, IEA based on CDK4 (Hsa)
- Map2k2 (mitogen-activated protein kinase kinase 2): implicated via orthology, IEA based on MAP2K2 (Hsa)
- Pou5f1 (POU domain, class 5, transcription factor 1): marker via orthology, IEA based on POU5F1 (Hsa)
- Ptgs2 (prostaglandin-endoperoxide synthase 2): marker via orthology, IEA based on PTGS2 (Hsa)
- Amh (anti-Mullerian hormone): marker via orthology, IEA based on AMH (Hsa)
- Top2a (topoisomerase (DNA) II alpha): marker via orthology, IEA based on TOP2A (Hsa)
- Cd44 (CD44 antigen): marker via orthology, IEA based on CD44 (Hsa)
- Xiap (X-linked inhibitor of apoptosis): implicated via orthology, IEA based on XIAP (Hsa)
- Bcl2 (B cell leukemia/lymphoma 2): marker via orthology, IEA based on BCL2 (Hsa)
- Fshr (follicle stimulating hormone receptor): implicated via orthology, IEA based on FSHR (Hsa)

Identifier: DOID:1100
Synonyms: ovarian diseases
Parent terms: is a gonadal disease; is a Adnexal Diseases
Child terms with annotated genes: leukoencephalopathy with vanishing white matter (5); progressive leukoencephalopathy with ovarian failure (1); acromesomelic dysplasia 3 (1); ovarian dysfunction (57); ovarian cyst (53); ovarian hyperstimulation syndrome (9); Ovarian Neoplasms (247); Primary Ovarian Failure (82)
